# prostate carcinoma in situ

Organism: Saccharomyces cerevisiae S288C
Source: Alliance of Genome Resources disease annotations
Evidence codes: IEA electronic annotation

An in situ carcinoma that is located in the prostate.

Associated genes (5):
- IPL1 (aurora kinase): marker via orthology, IEA based on AURKA (Hsa), AURKB (Hsa)
- PBS2 (mitogen-activated protein kinase kinase PBS2): marker via orthology, IEA based on MAP2K7 (Hsa)
- PHB1 (prohibitin subunit PHB1): marker via orthology, IEA based on PHB1 (Hsa)
- RPD3 (histone deacetylase RPD3): marker via orthology, IEA based on HDAC1 (Hsa)
- TEL1 (DNA-binding protein kinase TEL1): marker via orthology, IEA based on ATM (Hsa)

Identifier: DOID:8634
Synonyms: carcinoma in situ of prostate; Intraepithelial Prostatic Neoplasias; Prostatic Intraepithelial Neoplasia; Prostatic Intraepithelial Neoplasm; Prostatic Intraepithelial Neoplasms
Parent terms: is a prostate carcinoma; is a in situ carcinoma
